developmental and epileptic encephalopathy 8
Homo sapiens, Alliance of Genome Resources disease annotations

A developmental and epileptic encephalopathy characterized by seizures with onset before 2 years of age, severe developmental delay, and in some patients hyperekplexia that has material basis in X-linked recessive inheritance of a mutation in the ARHGEF9 gene on chromosome Xq22.1.

Identifier: DOID:0080215
Synonyms: ARHGEF9-RELATED CONDITION; DEE8; early infantile epileptic encephalopathy 8; EIEE8; hyperekplexia and epilepsy
Parent terms: is a early infantile epileptic encephalopathy; is a hyperekplexia; is a X-linked recessive disease; is a developmental and epileptic encephalopathy
Evidence codes: IAGP association of genotype and phenotype; IEA electronic annotation

Associated genes (1):
- ARHGEF9 (Cdc42 guanine nucleotide exchange factor 9): implicated via orthology, IEA based on Arhgef9 (Mmu) | implicated, IAGP
